membrane part (part 1 of 2)
Homo sapiens, Harmonizome dataset COMPARTMENTS Curated Protein Localization Evidence Scores

Any constituent part of a membrane, a double layer of lipid molecules that encloses all cells, and, in eukaryotes, many organelles; may be a single or double lipid bilayer; also includes associated proteins. (Gene Ontology, GO_0044425)

Set type: cellular component
Association: protein-cellular component associations by integrating evidence from manual literature curation
Measurement: association by literature curation

Genes (6058):
SPPL3, OPA1, ITGA8, ITGA1, ITGA2, ITGA3, ITGA4, CHST9, CHST8, CHST1, CHST2, CHST5, CHST4, CHST7, ITGAV, ITGAL, ITGAD, ART1, AAAS, MAGT1, ERGIC2, B3GAT3, UPK1B, C19orf12, HLA-DQB1,
HLA-DQB3, HLA-DQB2, CHMP7, LRRC26, MPDU1, EBP, SEC61A1, ATP5F1C, NPC1, DAG1, CRIPTO, TAP1, TAP2, SLC18A1, SLC17A7, SLC17A3, STS, SYP, PPT1, ADAM10, PCSK7, VPS28, ATP7A, ATP7B, ZW10,
GABBR1, ARHGAP44, NUP107, AHRR, SPATA13, CPLX2, GPR143, HLA-B, EZR, NAT8, ADGRL2, ADGRL3, FAIM2, ALG3, RTN1, SLN, NOTCH4, NOTCH2, RAPGEF2, ADIPOR1, MARK2, PLOD3, POMT1, AIF1, STOM,
GPC4, ALDH3A2, CALY, CYP2D6, NUP62, OR7A5, GCGR, CYTH3, FLRT1, FLRT3, FLRT2, CD247, CD28, CD27, CD24, OR8B8, BCL2L13, RYK, BLOC1S6, SLC38A1, OCA2, CDIPT, AP1S1, NLGN4X, NCR1,
OR4D1, ATP10A, ATP10B, ATP10D, TRABD2A, EMD, PEX11G, NRCAM, LYN, FERMT2, SYNGR2, USP19, TMTC2, SI, B4GALNT2, NRP2, TAPT1, SLC23A2, FCRL2, FCRL6, HTR1D, CHST11, CHST13, CHST12, CHST15,
CHST14, SCNN1B, SCNN1A, SCUBE1, ATF6B, GLRB, EPHA5, EPHA3, EPHA2, EPHA1, ARL6, TF, CYP3A5, NECTIN1, SLC4A5, SLC4A4, SLC4A7, SLC4A1, IGSF8, ITGB1, ITGB3, ITGB2, ITGB5, ITGB7, ITGB8,
RAN, LY96, TAAR5, RCE1, ABCB6, ABCB5, ABCB9, ITGA10, ITGA11, CD58, LRP2, STIM1, ANTXR1, ANTXR2, C8A, MAP7, PTPN22, EPHA10, HLA-DQA1, HLA-DQA2, SAMD8, CHRNA4, CHRNA7, CHRNA2, CHRNA3,
AP5Z1, GDAP1, MDGA1, FDFT1, CXADR, CEMIP, AADAC, EPCAM, PCM1, LRRK2, P2RX2, DST, SCARF1, GRIN3A, CERK, FADD, MS4A2, KCNN2, NUP153, MAPK3, MAPK1, CUZD1, SERPINA5, MUC17, MUC16,
MUC12, RASGRP3, RASGRP1, HCK, P2RY14, P2RY12, DAB2, XG, CRHR1, FCHO2, FCHO1, ST6GAL2, MIEN1, DRD5, ENTPD4, ENTPD2, TMEFF2, SGPL1, DIAPH1, SNX33, NUS1, PARD3, PSKH1, TNFRSF21, SLC29A2,
SLC29A1, CD244, PFKM, SSR1, SSR2, SSR3, SSR4, HM13, OXA1L, DPM3, DPM2, HTR1A, CKAP4, ITSN1, TREH, OS9, NPHS2, TMED7, TMED2, TMED1, CD53, CD55, CD59, SLC11A1, TCIRG1,
EEA1, AHCTF1, RINT1, TRADD, LARGE1, SLC52A1, SLC52A3, SLC52A2, SLC6A15, CALHM1, HPN, ACVR1, TBC1D10C, ENOX2, TMEM67, SLC7A9, MCAM, IL21R, ITM2B, JAKMIP1, DNAJC19, NUP214, DUOX1, CDHR2, CYP1A1,
CYP1A2, FIS1, CYP2A6, RHOT1, RHOT2, NOX1, NOX4, PTGIS, CLTCL1, PKHD1L1, ESYT1, ESYT2, ESYT3, CXCR2, PALM, DLL1, DLL3, CYP2C18, NAALADL1, AQP4, AQP5, AQP2, AQP3, AQP9, RACK1,
KCNS1, OR2M4, CACNA2D1, BSCL2, ADGRA1, SYNE1, SYNE2, GPR18, KCNMA1, ZNRF3, TESPA1, ADCY7, PLA2R1, ATP2C1, GP6, LCT, OPRK1, SLC14A2, SLC14A1, STT3B, STT3A, OXGR1, GRIN1, NUP98, NUP93,
SMAD5, SMAD1, APP, APC, CYP2R1, CKLF, CYP8B1, AP2A1, CSF2RB, DMD, SEH1L, EREG, ANKLE2, OLR1, RSAD2, PLSCR1, NUP160, GNA15, TMEM132D, OR51V1, LDLR, CAVIN3, SULF1, HVCN1, LRRC4C,
ATP6V0A4, ATP5F1A, GAL3ST3, GAL3ST4, MOGS, PRF1, NUP85, CAVIN2, BMX, CCDC6, STAB1, STAB2, CAV2, CAV3, CAV1, CLEC7A, KIR3DL1, SIGMAR1, HS3ST5, TTYH1, GBA2, ATP5PF, ATP5ME, ATP5PD, ATP5PO,
ATP5F1B, ATP5F1E, ATP5F1D, MET, CYP46A1, LMTK2, MIA3, CHRFAM7A, NDUFA11, NDUFA12, NDUFA13, GNG5, UGT3A1, CYBB, FRS2, B4GALT1, B4GALT7, FCN1, PTPN3, PPP2R1B, CSPG5, AJAP1, PRNP, VAPB, CBLIF,
PMEPA1, PDGFRB, PDGFRA, QSOX1, NDC1, NTSR1, KANK1, CANX, ABHD1, FZD8, CYP2B6, AMFR, NUP43, PTGDR, TBC1D20, FUNDC1, TYRO3, WDFY3, SLC27A5, SLC27A4, SLC27A2, ALOX5AP, MME, ALOX15B, ACKR3,
C5AR2, C5AR1, ABCA12, ARHGEF2, RHBG, MAEA, AOC3, SCN3B, SLC7A8, SLC7A5, FADS1, PLOD2, PLOD1, JPH3, SLITRK6, LST1, USP17L2, AP1S2, AP1S3, DCSTAMP, ATP5MF, PEX11A, PEX11B, CHRM3, CHRM2,
LDLRAD4, RHBDF1, ATL3, ATL2, ATL1, CARD11, CYP2C19, KCNJ12, KCNJ16, TMX1, MLC1, CDC42SE2, CYP2J2, CLCA2, NUP88, UBIAD1, AQP1, NHS, APOL2, NOS3, TRPM8, CD81, BNIP3L, CD8A, CD8B,
RTN4RL1, RTN4RL2, NCAM1, TICAM2, FER, FES, MAPK8IP1, SEC31B, SEC31A, DLG1, SQLE, SPTLC2, SPTLC3, SPTLC1, ABCD1, ABCD4, KCNH3, NUP133, NDUFAF5, NDUFAF1, BIN2, VOPP1, IL10RB, CIB1, CELSR2,
CELSR1, CYP7B1, ATP6V0D2, ATP6V0D1, PTPN7, PTPN5, PTPN4, GPAT4, AGPAT3, GPAT3, SLC34A1, SLC34A2, TMPRSS13, AP4M1, SDHC, CYP3A43, SLC66A1, TOMM5, FRMPD2, KIF18A, TGM1, TGM3, OR5AC2, GRIK3, GLRA1,
INPP5K, VPS37D, VPS37C, VPS37B, VPS37A, ADAM22, SLC19A2, SLC19A3, TRGC2, FAF1, PGM5, BCAP31, VPS39, THY1, ALG10, ERAP1, RIGI, GNB1, CLN5, CLN3, CLN8, OR51I1, OR51I2, GPR171, SH3YL1,
FLNB, SGIP1, PGAP6, SGMS2, SGMS1, EPS15, CREB3, POPDC2, POPDC3, GLE1, JAM2, PSEN1, CACNG8, CACNG3, CACNG6, CACNG7, RANBP17, SLC25A24, COPB2, SNX16, SNX10, SNX18, MICU1, NRG3, CORIN,
CLASP2, XPO1, XPO7, NPC1L1, AP3S2, AP3S1, AXIN1, RDH10, CD33, CD34, CD37, APCDD1, ORMDL3, ORMDL1, CD3D, CD3E, CD3G, FCGR3A, FXYD5, RASGRF2, GRM4, GRM6, GRM7, DHRS9, TPR,
CYP4B1, FLT1, COL25A1, TMED10, CTDNEP1, LCK, TOMM20, SDC4, SGCE, SGCD, SGCB, VKORC1L1, EMC9, EMC8, FLOT1, FLOT2, EMC3, EMC2, EMC1, EMC7, EMC6, EMC4, ANKH, ANK1, ANK2,
ANK3, NDUFB9, NDUFB8, NDUFB7, NDUFB6, NDUFB5, NDUFB4, NDUFB3, NDUFB2, NDUFB1, EPHB3, EPHB1, EPHB4, SLC2A10, STEAP2, SPTSSA, SPTSSB, SLC22A6, SLC22A9, CLN6, ABCA2, NMUR2, NMUR1, VLDLR, DERL1,
DERL2, DERL3, SNTG1, SURF4, CHRNB1, CHRNB3, CHRNB2, CHRNB4, HBEGF, CYP7A1, MAP2K2, SCAP, SPPL2A, SPPL2C, SPPL2B, ATP2A1, ATP2A2, GAP43, AFTPH, ATP1A4, ATP1A3, KISS1R, NAALAD2, CFLAR, HLA-DPA1,
ZAP70, RAC1, CLCN3, CLCN6, RNF139, MYO1C, MYO1A, PTGS2, PTGS1, TTC8, GRIN2B, GRIN2A, SBF1, CYP26A1, HSP90B1, ZFYVE27, SLC37A4, CDK16, B3GNT1, HLA-DRB3, HLA-DRB4, YIF1A, TBC1D5, IL6R, STOML2,
GNAS, SLC43A1, TREML1, GPAA1, SLC44A1, SLC44A2, MUC20, WWC1, SMDT1, RNF5, GNRHR, GDE1, LEMD3, LEMD2, COL15A1, LGR5, LGR4, TMEM123, SLC35B2, S100A6, TUSC3, SEC24D, SEC24C, PMEL, COPZ1,
COPZ2, STX4, STX6, TFRC, TFR2, INSIG1, COPG2, ATP8B1, NDUFV2, DDOST, MCOLN1, MX2, MX1, ACVRL1, ERLIN1, ERLIN2, PLP1, OR6A2, FERMT1, MCU, SYNGR3, CR2, CR1, CD63, G6PC1,
ERP44, SREBF2, SREBF1, CUBN, SLC28A3, PARP16, KCNIP2, RGPD8, RAB25, GLRA2, CD74, COX18, COX15, TJP1, TOR1A, TMEM70, SLC3A2, SLC3A1, NLRP10, ASPRV1, CACNB3, CACNB2, CACNB4, GNAT2, ATF6,
PLPP1, PTGER4, PTGER3, B3GALT1, SENP2, NCKAP1L, HERPUD1, TRPV5, TRPV4, TRPV6, TRPV1, FGFR4, FGFR2, FGFR3, FGFR1, AVPR2, AP2S1, NDUFA6, NDUFA7, COXFA4, NDUFA5, NDUFA2, NDUFA3, NDUFA1, NDUFA8,
NDUFA9, TRAT1, SLC26A11, PATJ, SDCBP, MITD1, SLC39A6, SLC39A7, RET, COA1, COA3, CYLD, SCN5A, TRAM1, OR5F1, VAMP2, VAMP8, VRK2, SLC23A1, PLEKHB1, SEC13, CORO1A, GPR20, KCNMB3, KCNMB2,
KCNMB4, PLXNB1, PSENEN, PGAP3, SNAP25, SNAP29, TNFSF11, ASPH, LDLRAP1, CTNNB1, MAN1B1, LBR, SNX5, ORAI1, GABRA2, SEC61B, OPRL1, SLC30A5, SCNN1G, HLA-DPB1, EIF5A, LRPPRC, NNT, MACF1, SIGLEC9,
SIGLEC1, FOLR2, LILRB1, CDC42, HSD3B7, HSD3B1, HSD3B2, ADAM33, KTN1, SLC16A1, SLC16A7, CACNA1A, CACNA1C, CACNA1D, CACNA1F, SLC22A13, KCNJ2, KCNJ4, PEX19, PEX10, PEX13, PEX16, RNF43, IL17RA, REPS1,
M1AP, LRRC59, MT-ATP8, MARCHF5, MARCHF6, CLSTN2, NME1, TIAM1, ATG14, PTAFR, OPRD1, NHERF4, CYP4A11, OR10A5, PDZD11, UMOD, TREX1, DSTYK, NF2, MICALL1, SCARB1, NCF1C, TRPC3, TRPC4, TNFSF15,
NOD1, VPS18, VPS11, MFF, ERN1, EMC10, CASP4, CASP8, PKD1L1, HYAL2, NCF1, NCF4, DEGS1, CNTNAP3, CNTNAP2, DPEP1, OR2B6, IFNAR2, IRAK1, ACVR1C, GABBR2, TNK2, OR2S2, TM4SF1, RTN4,
RTN2, RTN3, BACE1, BACE2, PKP4, WFS1, DGAT2L6, RAB10, RAB13, RAB14, LMAN2L, TMEM245, DCBLD2, SLC35G2, SLC35G1, MYRF, PCDHB3, PCDHB2, PCDHB6, PCDHB5, PCDHB4, PITPNM3, AP4S1, ATG9A, EHD2,
SNX9, CD164, CRB1, CRB3, TSG101, CD40LG, DIPK2A, TRIM13, CCRL2, PPP1R9B, POPDC1, DPAGT1, HMGCR, CX3CL1, CYP2E1, SLC16A11, SPINK5, CYP2A13, PTGES, ADA, CD1D, CD1E, CD1A, ERG28, OR52A5,
CD19, ENPEP, IKBKB, MADD, SLC46A2, SLC46A1, STING1, ALOX15, SEMA6A, SCN2B, LMAN1, ADGRE2, A4GALT, ZFYVE1, ROBO3, ROBO4, SLC26A1, SLC26A4, SLC26A6, LRRC8A, GPR55, EFNA5, AP5S1, COLEC12, BNIP1,
BNIP3, EGFR, JAG1, CDH1, RACGAP1, SLC5A7, SLC6A4, ARID3A, ARID3C, NECAB3, SARAF, KDELR2, KDELR3, FNBP1, NR3C2, ATP6V1D, ATP6V1F, ATP6V1H, MVP, ALK, KIRREL2, CYB5R3, NCALD, MAL2, AGTR1,
CD4, CD5, CD7, CD2, CD9, MAS1L, ABCC2, GOLGA5, FOLR1, HMGCLL1, ATP6V0E2, OR1Q1, GJA1, CISD2, SRI, EIF2AK3, PLAUR, SLCO1B3, PIGA, PIGB, PIGK, PIGS, PIGT, PIGU, PIGV,
PIGY, NTRK1, NTRK2, AKAP7, LTC4S, ATP6V1B1, ATP5MG, NCSTN, ANGPT1, SLC67A1, SLC22A16, SLC22A17, SLC22A14, SLC22A12, SLC22A11, ERBB2, SELENOS, VPS41, NDUFS1, NDUFS2, NDUFS3, NDUFS4, NDUFS5, NDUFS6, NDUFS7,
NDUFS8, CLTA, CLTC, CLTB, PITPNM1, PITPNM2, PTEN, OR51J1, LIPE, SLC4A10, GGTLC2, TOLLIP, SLC35D1, IL15RA, UBAP1, PEX3, PCDHB14, GGT2P, GGT1, GGT6, GGT7, GGT5, PTPRU, PTPRT, PTPRC,
PTPRO, PTPRM, PTPRK, PTPRJ, DMPK, IFIT5, GGTLC1, GGTLC3, TNFSF13B, PCDHB13, PCDHB11, PCDHB10, PCDHB16, APC2, SLC25A17, SLC25A13, SLC25A12, COX6B2, CLDN7, SNX27, DDX19B, DHCR24, PARK7, EDAR, TNFRSF19,
NDUFA10, ERBIN, AP2M1, OR6C3, OR6C2, GHSR, PDE9A, LRP12, MAS1LP1, BBS9, BBS1, BBS2, BBS7, PRRG4, PRRG3, MAL, ARF6, PEX12, CLIP3, CD48, CD44, VMA21, IL31RA, PAK1, GAS1,
CLGN, FCGR2B, FCGR2C, CALCR, OR51B5, OR51B4, OR51B6, MMGT1, ICOSLG, OR52D1, DOLK, PTP4A1, ULBP2, ULBP3, ULBP1, CYP3A7, CYP3A4, CXCL16, HCN1, HCN2, HCN4, SGK1, ACP1, CACNA1S, TMEM11,
AMPH, HLA-DRA, IFNLR1, MTMR3, CYB561, TEK, SCYL1, S1PR1, RER1, MUL1, SYK, FLT3LG, PI4K2A, TLR2, TLR3, TLR1, TLR4, NUP205, UBXN8, PLEKHA1, GZMA, GZMB, SCIMP, NDUFC1, NDUFC2,
RANBP2, SLC9A6, SLC9A7, SLC9A1, FAS, FAP, CFTR, C1QTNF5, PLPP7, NDUFAB1, IFNL1, TIMM10, OSCP1, MYO6, INSRR, SLC12A5, SLC12A6, SLC11A2, ATP5PB, GJD3, NUP42, CLSTN3, TIMM21, CCR1, CCR5,
S100P, DHCR7, CASP10, DLC1, C2CD5, CYB5A, DISP3, POR, ST3GAL6, SOCS6, SRPRA, ITPR2, ITPR3, ITPR1, OPN4, OPN3, TEX2, HID1, TRIP10, OR2D2, PLEK2, MUC3A, PACSIN2, MFRP, MPDZ,
ABCB10, BEST1, AP5M1, SOAT2, IQGAP1, TOR1AIP2, RNF185, LAMTOR4, LAMTOR5, LAMTOR1, LAMTOR2, LAMTOR3, SDR16C5, KDR, GPSM1, MLANA, SLC22A1, SLC22A8, PICALM, PILRB, KL, AMOT, INSIG2, NDUFV3, NDUFV1,
PKHD1, CD72, GNB1L, OR8G1, OR8G2P, OR51M1, GPR37L1, MCUR1, CMKLR1, CYP39A1, SCAMP5, SCAMP2, SCAMP1, TSPAN9, AP1G2, RAB35, SHROOM4, RPN1, CYP4F2, OR1C1, VASP, SLC25A6, GGTA1P, RPS3, TAPBP,
MCM3AP, ACSL4, TMPRSS3, TMPRSS4, TMPRSS6, ANO5, CSGALNACT2, CSGALNACT1, CYP2C9, CYP2C8, NUP35, NUP37, SLC1A4, MCUB, NOMO2, SLC2A9, SLC2A4, SLC2A1, CEACAM1, CEACAM5, PKD2L2, PKD2L1, FMO2, FMO3, FMO1,
FMO4, FMO5, STX1A, STX12, STX17, DPP4, NDUFB11, NDUFB10, ELOVL4, ELOVL1, TECR, DUSP3, RHCG, RIC3, SEMA4D, SCN4B, KCNQ4, PLN, KIR2DL3, KIR2DL2, KIR2DL1, HTRA2, SPCS1, ACER2, ACER3,
TRPC5, SEC63, MGAM, PIP5K1C, PIP5K1A, CYP21A2, GPR35, APLP2, CLDN19, VPS16, C1GALT1, MAN1C1, CNEP1R1, YIPF5, UNC93A, PI4KB, USP8, ETFDH, PTH1R, APH1B, APH1A, PDE4A, LNPK, MEGF10, SLC8B1,
SELENOK, SLC7A10, GNGT2, CAVIN1, ITGA9, ITGA5, TRHR, ITGAX, ITGAM, ITGAE, IGF2R, ART3, UPK2, ITGA2B, PTCH1, B3GAT1, UPK1A, LPAR1, GCNT1, LPCAT4, LPCAT2, LPCAT3, LPCAT1, LNPEP, FCER1A,
SRD5A3, SRD5A2, SRD5A1, GJC1, TMEM163, EVI2B, SLC18A3, SLC18A2, SLC17A4, SLC17A5, SLC17A1, SLC17A2, CHMP4A, CHMP4B, ADRA2A, ADRA2B, ADRA2C, SYT6, MARCO, SMPD4, SMPD2, NPY2R, SORBS1, FKBP1B, CNR1,
CNR2, ADAM17, HLA-DMB, CASQ1, CASQ2, ADCY3, ADCY9, SLC22A2, PCDHAC2, OPN1MW, KCNA4, KCNA5, KCNA2, KCNA3, KCNA1, PLA2G2A, BCL2, HFE, SLC7A6, HLA-A, HLA-G, HLA-F, SLC7A1, RIPK1, RASA3,
SPTA1, ADGRL4, ADGRL1, TSPAN12, TSPAN13, TSPAN16, ALG8, ALG2, ALG1, ALG6, ALG5, NOTCH1, NOTCH3, NMBR, GPC1, GPC3, GPC5, GPC6, CALR, CLEC1A, CLEC1B, CSF1R, LRAT, CYTH1, DCT,
ARCN1, LYPD3, FAT1, CLEC4A, HSD11B1, NCR3, SCN1B, ADGRD2, ADGRD1, HSPD1, MTX1, SLC6A20, EMB, PDPN, GPR65, GPR68, PRPH2, RHBDD1, CDH17, NLGN1, PROS1, EPOR, HS6ST1, HTR1B, AGER,
PLD1, PLD2, GRIA4, AMN, EPHA8, EPHA4, ARL2, TH, ARL13B, MC3R, SLC4A3, IGSF6, ITGB4, ITGB6, FGG, FGA, FGB, EXT2, EXT1, IL9R, ABCB4, ABCB8, GOLGB1, KCNV1, CCKBR,
LRP3, LRP8, HLA-DOA, HLA-DOB, MSR1, CHRNA5, CHRNA6, FSHR, MUC4, PTH2R, RHBDL1, SLC75A1, NPY1R, EPGN, SLC31A1, SLC31A2, PCDHA10, PCDHA13, PTDSS1, PTDSS2, KDSR, P2RX1, P2RX3, P2RX5, P2RX4,
P2RX6, FZD10, THBD, GRIN3B, LIN7C, IMMP2L, AP2B1, CYP26B1, PCDH12, PVR, COL17A1, CHERP, MYADM, IL15, MS4A1, RANGAP1, KCNN1, RRH, MUC13, SHISA9, XK, CRHR2, GEM, OR1E2, PREB,
TMBIM6, DRD4, DRD3, ENTPD1, TNFRSF10A, PROCR, TBXA2R, EMP2, EMP1, GABRR1, GABRR2, ATP6V1E1, HSD17B2, HSD17B3, HSD17B7, IL36R, TNFRSF25, CLEC4M, SLC12A4, DPM1, CDH13, HTR1E, HTR1F, OSM, NPHS1,
TMED3, HNRNPM, SLC6A12, CD52, SC5D, SERINC3, PINK1, NPFFR2, F2RL3, F2RL2, F2RL1, CNTNAP1, PLET1, SLC6A11, SLC6A14, ELAPOR1, ADAM2, ADAM8, INHA, GML, SEBOX, KLRG1, PRKD1, PCYT2, BPI,
TPSG1, DCLK1, CYSLTR1, PTGIR, GCOM1, AP3M2, ICAM3, CXCR3, CXCR6, CXCR5, VNN1, AQP6, AQP7, AQP8, ADORA1, ADORA3, SLCO2A1, IRAG2, ADGRA3, ADGRA2, SYNE4, UBQLN4, SNTA1, TNF, HSD17B12,
GPR15, GPR12, GPR19, SIT1, DHDDS, HDAC6, TRAPPC10, CTNNA1, TOMM40, TM7SF2, CERS6, CERS4, CERS5, CERS2, CERS3, CERS1, GP9, GP5, EXTL3, MAN1A2, CTLA4, RARG, NPY4R, GABRB1, GABRB3,
KCNA6, TGFA, SLC13A2, SLC13A4, BTN2A1, OR10J1, PSAP, LRPAP1, BFAR, CNPY2, SYPL1, APLNR, CSF2RA, CALCRL, IL4R, ABCG1, ABCG2, PKD2, PKD1, PRKACA, KCNK5, KCNK6, KCNK1, KCNK3, PODXL2,
GAL3ST1, FLVCR1, INSR, GP1BA, GP1BB, HS3ST3A1, EDNRA, EDNRB, APOB, APOM, MBOAT2, MBOAT7, MBOAT4, PTPRZ1, UNC93B1, STBD1, KEL, ECE1, AXL, LRRC32, PITPNB, KIR3DL2, IL13RA1, HS3ST2, HS3ST1,
SVIP, ZP3, HTR2A, HTR2C, NIPSNAP2, ACE, MPZL1, NHERF1, SLC40A1, GABRQ, GABRE, GABRD, PAG1, TM9SF1, TM9SF2, KCNC1, KCNC3, NGFR, OR3A2, GRIA3, PLA2G4C, PLA2G4A, GNG3, LY75, ACVR2A,
ACVR2B, CYBA, ROR2, ROR1, KPNA5, KPNA4, KPNA3, KPNA1, B4GALT4, CYP19A1, GPR50, CSPG4, HCAR2, HMOX1, HMOX2, TSPAN31, ALG9, SEC22C, SEC22A, MGST2, MGST3, MGST1, LSS, VAPA, DMTN,
DMBT1, MCTP1, MCTP2, TRIM27, F2R, NTSR2, IL1RAP, FZD7, FZD9, PTPA, CSF3R, PTGDS, TBCD, MMD, SLC24A1, ITLN1, MC5R, LPAR2, LPAR3, LPAR4, SEC11A, SEC11C, GPER1, PCYT1A, PCYT1B,
RGR, CDH2, SEMA7A, HLA-C, SLC7A7, SLC7A4, SLC7A2, HLA-E, IPO7, IPO5, FADS2, ADGRF1, ADGRF2P, ADGRF3, ADGRF4, ADGRF5, JPH2, JPH1, JPH4, ROM1, FITM2, FUT7, FUT1, GHR, PLXND1,
CHRM5, CHRM4, CHRM1, MGAT1, MGAT3, JUP, RHBDF2, SLC5A3, SLC5A5, HS3ST3B1, VCAM1, KCNJ11, KCNJ10, KCNJ15, KCNJ14, TNFRSF10C, TNFRSF10B, CLCA1, CLCA4, RHAG, ATP6V0B, ATP6V0C, LAMP5, LAMP1, CYP2W1,
TRPM5, TRPM1, TRPM2, EPN3, CD80, CD83, CD82, CD84, CD86, SLC8A1, LAT2, CACNA2D4, SLC51A, SLC51B, NCAM2, DISP1, PDGFB, DGAT1, KIR2DS4, DGAT2, KCNH4, KCNH1, KCNH2, SLC28A1, SAR1B,
TIMM50, HLA-DMA, SYTL4, SYTL1, SYTL2, CELSR3, MFN2, CLCNKA, CLCNKB, UQCRH, UQCRB, FCAR, GPNMB, SYNRG, AGPAT5, AGPAT4, AGPAT2, AGPAT1, HTR4, SDHA, SDHB, SDHD, ADRA1A, ADRA1B, ADRA1D,
GABRG2, GLMP, TOMM7, DNAJB9, GRIK1, GRIK2, GRIK4, SLC22A5, XCR1, XPR1, ATP6V1C1, TBXAS1, CASR, ADAM23, ADAM29, ANXA7, M6PR, MST1R, SLC19A1, FAF2, TAS2R42, TAS2R41, NTNG1, NTNG2, OPN1SW,
MMP14, MMP15, MMP16, MMP17, GPRC5A, GPRC5C, ALG12, ALG13, ALG14, GPR17, GNB2, OPN1LW, ADGRV1, DTNBP1, GPR176, RARRES1, LANCL1, SCTR, ANPEP, LTB4R, LPO, GALNT2, GALNT3, PSEN2, CD101,
VIPR2, VIPR1, COPB1, ICAM5, ICAM4, ICAM2, ICAM1, MICU2, NRG1, NUMB, SPINT2, SSPN, CD226, CLEC2B, CLEC2D, MRGPRX2, CD36, FXYD2, FXYD3, FXYD1, CCR10, G6PC3, G6PC2, OR52A1, GRM5,
GRM1, MICA, TPO, ENG, FLT4, VKORC1, CYP17A1, TSHR, MARVELD2, ST8SIA1, SRPRB, IL23R, TOMM22, SDC1, SGCG, SGCA, SGCZ, NKD2, CNTN2, FOLH1, RAMP1, RAMP3, RAMP2, ABCC1, PHB1,
EPHB2, TIE1, RYR2, SLC10A2, GPA33, MC2R, SPAG9, TENM1, STEAP1, DSCAM, OSMR, SLC22A4, SLC22A7, SLC22A3, ABCA7, ABCA3, ABCA1, SCN8A, EFNB2, NCR2, TNFSF4, MAS1, MPP3, MPP2, MPP1,
MPP7, SPTB, SNTG2, SURF1, PLXNA2, ATP5MC3, ATP5MC2, GRPR, SPN, GOLIM4, ATP2A3, MTCL1, ATP1A2, ATP1A1, NRXN3, NRXN1, ASGR1, SYNDIG1, VCP, CPLX1, CLCN1, CLCN5, DNAJA3, GALR3, GALR2,
GALR1, UTRN, MRC1, LGALS3, LPGAT1, SLC39A13, SLC39A14, PIKFYVE, MPL, MPZ, CORO7, GRIN2C, IL6ST, TAS2R19, TAS2R16, IL2RB, IL2RG, MMP24, B3GNT3, HLA-DRB1, HLA-DRB5, RHO, RHD, PTK7, AGFG1,
LGR6, SEC24A, SEC24B, SHH, PHEX, OR1D4, OR1D2, STX8, STX3, STX2, STX5, MLNR, NECAP2, COPG1, PDZK1, CX3CR1, CHL1, PLP2, CLEC5A, DAB2IP, TRDN, CD69, CD68, KCNE2, KCNE1,
KCNE5, G6PD, HEPH, SLC28A2, ACKR5, GPR183, SLCO1B1, CA14, CA12, RAB26, PIGP, TPM1, TGFBR2, YKT6, RDH11, MGARP, MBTPS2, CD151, CACNB1, ADRM1, CACNG1, PCDH8, PCDH1, PCDH7, PTGER1,
PTGER2, NKG7, TNFRSF9, TNFRSF4, GUCY2D, GUCY2F, SAMM50, BSG, OXTR, EPS8, CYP1B1, HAS1, HAS2, HAS3, CA9, IRS1, CA4, ROBO2, CYP4F12, CYP4F11, TRPV2, PTGFR, CRIM1, TOMM70, NXT1,
RFTN1, BRS3, SLC39A1, SLC39A2, CEPT1, HCRTR2, VAMP1, VAMP3, VAMP7, SNTB2, SNTB1, GPR22, GPR21, GPR25, SELENOI, PLXNB2, SLC20A2, SLC20A1, PGAP1, PGAP2, GYPA, GYPC, GYPE, TNFSF12, TNFSF10,
SSTR3, SSTR2, SSTR5, SSTR4, ATP1B4, ATP1B2, ATP1B3, ATP1B1, GABRA5, GABRA4, GABRA6, GABRA3, GRIA2, GRIA1, NPY5R, NEU3, MUSK, MLEC, SLC30A3, EFNA4, EFNA3, EFNA1, NFAM1, PML, SIGLEC8,
SIGLEC6, SIGLEC7, FOLR3, CYP2U1, CLPTM1, CD300C, OPN1MW2, NINJ2, SLC16A8, SLC16A3, SLC16A2, SLC16A4, SLC16A6, LYVE1, CACNA1H, CACNA1B, CACNA1E, SLC15A2, SLC15A1, ABCF2, DDR2, DDR1, KCNJ3, KCNJ1, KCNJ6,
KCNJ5, KCNJ8, PEX14, ATP5MK, RAP2B, CACNG5, GPR137B, GJB1, GJB2, MARCHF1, EDEM2, EDEM3, EDEM1, QRFPR, GPIHBP1, CPT1A, BCS1L, SGPP2, SGPP1, UST, IL5RA, SIRPB1, ECEL1, DOLPP1, AKT2,
NCF2, KCNB2, DEGS2, IFNAR1, TNKS, ACVR1B, SERPINE2, SSTR1, ZDHHC9, ADGRG4, TM4SF5, SLC25A3, KPNB1, PKP2, NOXO1, RAB17, TPBG, SEC23A, NDST2, GFRA1, GFRA3, GFRA2, SLMAP, NECTIN2, UGT1A9,
UGT1A4, UGT1A6, UGT1A7, UGT1A1, PDIA6, PDIA5, CD160, CD163, MUC1, ADRB2, HOMER1, EPS8L1, EPS8L2, BTK, HCRTR1, NCMAP, CD200, NUP50, NUP54, SLC16A10, HTR5A, CD276, CD1B, CD1C, ATP5MJ,
MC4R, BTN1A1, BSND, KLRK1, VANGL2, MTDH, SCN2A, LMAN2, ADGRE5, ADGRE1, ADGRE3, RXFP3, LCLAT1, ROBO1, TRO, SLC26A2, SLC26A7, SLC26A9, GPR52, PEMT, SERP1, NPR1, JAG2, CHRNG, CHRND,
CHRNE, JTB, TREM2, MERTK, SLC5A1, SLC5A2, SLC5A6, SLC6A3, SLC6A2, SLC6A1, SLC6A7, SLC6A6, SLC6A5, SLC6A9, SLC6A8, EQTN, SEPTIN2, LAX1, HTR6, HTR7, RAE1, KDELR1, ST14, PLEK, TNFRSF13B,
ATP6V1A, IL11RA, SELPLG, LILRA6, KIRREL3, TGFBR3, CD99, CD96, CD93, KLRC1, KLRC2, MALL, CD6, ADCYAP1R1, ABCC8, ABCC9, ABCC5, ABCC3, RYR1, RYR3, GOLGA3, GOLGA7, ENPP2, ENPP3, ENPP1,
SACM1L, CCKAR, TIMM23, SLC33A1, LAPTM5, HRH2, HRH3, HRH1, TMPRSS11D, TMPRSS11E, COX4I2, EDA, GPR75, UQCRC1, GGCX, FLT3, GJA4, GJA5, GJA8, SRC, TIMM17B, TIMM17A, PIGC, PIGF, PIGG,
PIGH, PIGL, PIGM, PIGN, PIGO, PIGQ, PIGR, PIGW, PIGX, PLVAP, NTRK3, GPR3, CMKLR2, GPR6, GPR4, PRLHR, AKAP6, AKAP9, SORT1, GOSR1, TAS2R4, TAS2R5, TAS2R3, BAX, NEO1,
P2RY2, P2RY1, P2RY6, SRP9P1, P2RY4, ADGRE4P, MEP1A, MEP1B, ADAM30, SCARA5, FFAR2, FFAR3, ERBB3, ERBB4, FPR1, FPR2, FPR3, AHNAK, CYP26C1, TAS2R30, TMEM59L, AAK1, IZUMO1, SLC4A11, IL12RB1,
IL12RB2, ATP6AP1, ATP6AP2, SECTM1, GABRB2, PCDHA2, PCDHA3, PCDHA1, PCDHA7, PCDHA4, PCDHA5, PCDHA8, MTNR1B, MTNR1A, PEX2, SLC16A5, PTPRS, PTPRG, PTPRF, PTPRD, PTPRB, PTPRA, PTPRN, PTPRH, KCNC4,
CACNA1G, PCDHB12, PCDHB15, SLC25A15, SLC25A14, SLC25A11, CLDN1, CLDN3, CLDN4, CLDN5, PTGDR2, NAGPA, TNFRSF17, TNFRSF1B, TNFRSF1A, CYP2F1, CCR6, DSG1, BBS4, PRRG1, PRRG2, ARF4, SCN4A, CD47, CD46,
CD40, NSDHL, KCNG2, MFSD2A, SCN10A, FCER2, CD79B, CD79A, CERT1, CATSPER4, CATSPER1, CATSPER2, CATSPER3, CATSPERD, CATSPERG, TRHDE, GRB2, ATP12A, TMEM231, SUMO1, LRIT1, ACP5, ACP2, TMEM17, IL17RB,
VAT1, TACSTD2, FARP1, S1PR3, S1PR4, TOMM34, IL6, TLR6, TLR7, TLR8, TLR9, UBXN7, UBXN1, ADGRG1, SYVN1, IL27RA, ERRFI1, TPTE, MIP, GHRHR, CEMIP2, RXYLT1, PODXL, CAPRIN1, MC1R,
SLC9A5, SLC9A2, SLC9A3, MSMO1, KLRF1, TMEM38A, TMEM38B, GLP2R, C1QTNF1, L2HGDH, OPCML, ADGRB1, ADGRB2, ADGRB3, MYOF, SLC12A7, SLC12A3, SLC12A2, SLC12A9, IRAG1, FURIN, NAIP, CCR2, CCR3, CCR4,
CCR8, CCR9, CDS1, CACNG2, ATP2B1, ATP2B4, CACNG4, PTPRN2, SLC10A1, SORL1, BAK1, CNTFR, TACR3, TACR2, TACR1, PPOX, ST3GAL5, PPM1L, PLD4, CYP2S1, C9, C7, SRP9, ZYX, IL1R1,
PGRMC2, PCDH11X, IGF1R, OR51A1P, TAS1R1, TAS1R3, TAS1R2, MGLL, PACSIN1, COPA, COPE, PNPLA3, PNPLA2, PNPLA8, NOXA1, DAD1, FASLG, SLC35A1, ASIC4, ASIC1, ASIC3, ASIC2, ABCB11, ACE2, SOAT1,
DLK1, LTK, PROM1, CNGA1, BMPR2, MVB12B, MVB12A, OSTC, SNUPN, TRPA1, GPM6B, DYSF, F3, HTR3B, HTR3A, ATP4A, VSIG2, ADORA2A, ADORA2B, CD70, ST6GALNAC6, KCND3, TAMM41, SELL, BST1,
BST2, LY6E, TSPAN2, TSPAN7, THBS1, AP1G1, GOLM1, PDCD6IP, RANGRF, HSPA2, HSPA5, LIFR, SHROOM2, BDKRB1, BDKRB2, RDH8, RDH5, RPN2, CYP4F8, CYP4F3, NUTF2, TNFSF8, CATSPERB, CYP51A1, SLC25A5,
SLC25A4, IFNGR1, IFNGR2, VDAC1, ADRB1, ADRB3, ACSL1, ACSL6, ACSL5, NEDD4, TMPRSS2, ABCC11, ANO6, GRID2, GIPR, LPIN2, LPIN3, LPIN1, MELTF, SLC1A5, SLC1A6, SLC1A1, SLC2A8, SLC2A5, SLC2A2,
CEACAM4, CEACAM7, CEACAM6, CEACAM8, CNIH3, CNIH2, STX16, BCAM, ELOVL6, ELOVL7, ELOVL5, ELOVL2, ELOVL3, RHCE, AHNAK2, FFAR1, SEMA4F, GLP1R, KCNQ5, KCNQ2, KCNQ3, KCNQ1, KIR2DL4, SPCS2, SPCS3,
ACER1, ATP5MC1, ADGRG7, ADGRG6, ADGRG5, TRPC1, ADGRG3, ADGRG2, SEC62, CADM1, CNNM2, GPR39, GPR31, GPR32, GPR34, GPR37, A4GNT, CAPN3, CAPN2, TAS2R60, LTB4R2, TYROBP, LAT, TPRA1, OPRM1,
NTM, AVPR1B, AVPR1A, HPS1, MCHR1, EFNB3, EFNB1, C3AR1, TNFRSF11A, OTOF, PLG, PDE4D, BMPR1A, BMPR1B, BET1L, ATRN, SELE, SLC7A11, SELP, TEX28P2, CHST3, CHST6, SLC36A4, SLC36A3, SLC36A1,
ART4, CRTAM, SIDT1, SIDT2, SEZ6L, OR2K2, VMP1, PTCH2, ERGIC3, ERGIC1, B3GAT2, OR52N4, OR52N5, OR52N2, OR52N1, LY6G6C, GALNTL5, GALNTL6, ENTPD6, CIP2A, LRRC24, GCNT4, GCNT7, GCNT2P1, GCNT3,
GCNT2, ALPP, ALPI, SEC61A2, ALPL, OR8U3, SLC36A2, OR1S1, OR1S2, GJC2, GJC3, LMBR1L, TMEM160, TMEM165, TMEM164, EVI2A, TMEM168, SNAP91, SLC17A9, SLC17A6, TMEM255B, TMEM255A, ST7, TEX28, TEX29,
SYT8, SYT9, MTCH2, MTCH1, SYT1, SYT2, SYT3, SYT4, SYT5, SYT7, MTARC1, MCL1, IL18RAP, C1orf185, RHEX, FKBP14, UBE2J1, FKBP10, FKBP11, CNGB1, GHITM, FKBP1A, UNC50, NKAIN4, NKAIN3,
NKAIN2, NKAIN1, IGSF9B, UNC5B, UNC5C, UNC5A, UNC5D, CEND1, SDR42E1, KIDINS220, LRRN1, RNF175, RNF170, PCNX1, BOC, C10orf105, OR6V1, ADAM11, ADAM12, ADAM15, ADAM18, ADAM19, OPALIN, SHANK3, SHANK2,
PCSK9, PCSK4, PCSK5, FAM151A, USE1, OR2T34, OR2T35, OR2T33, PCDH20, TMC5, OR4A47, TM4SF18, TM4SF19, ASTN2, GJB6, NLGN2, NLGN3, GPRC6A, ADCY4, ADCY5, ADCY6, ADCY1, ADCY2, ADCY8, ZDHHC3,
OR8J3, OR8J1, NUP188, GLT8D2, GLT8D1, OR2C3, OR2C1, OR51A2, MRGPRD, MRGPRF, MRGPRG, CLMN, CLMP, GPR146, GPR142, GPR148, GPR149, DAGLA, DAGLB, GLIPR1, RASA4, RASA1, RASA2, OR5J2, GPR152,
GPR150, GPR157, HGSNAT, OR4L1, C19orf18, TMEM258, SLITRK2, TMEM256, TMEM254, TMEM253, TMEM252, LYSET, SLC35F5, SLC35F4, SLC35F6, SLC35F1, SLC35F3, SLC35F2, LMAN1L, TSPAN19, MPC2, MPC1, TSPAN11, TSPAN14, TSPAN15,
TSPAN17, TMUB1, TMUB2, SHISAL1, TYR, ELAPOR2, PAQR9, POC1B, GLDN, ROS1, GPHRB, GPHRA, ADIPOR2, WDR11, NPTXR, MYADML2, LDLRAD1, LDLRAD2, LDLRAD3, SLC25A35, SLC25A34, SLC25A37, SLC25A36, SLC25A31, SLC25A30,
SLC25A33, SLC25A32, SLC25A39, SLC25A38, POMT2, LY6G6D, FAM241A, NPLOC4, OR13G1, GPC2, SLC66A3, OR10S1, LRRC25, CHPF, AGMO, LSAMP, SHISAL2B, SPAST, PAM, DCC, CDH20, CDH22, CDH23, CDH24, CDH26,
MOG, LRRC37A2, LRRC37A3, TMPPE, SEL1L3, SEL1L2, LYPD4, LYPD5, LYPD2, LYPD1, RGS2, FAT3, FAT2, SLC35D4, TMEM242, MARCHF11, OR4F29, OR4F21, TRBC1, TRBC2, CTAGE8, OR8B2, OR8B3, OR8B4, BCL2L10,
SLC38A5, SLC38A7, SLC38A6, SLC38A2, SLC38A9, SLC38A8, STARD3NL, NLGN4Y, TMEM185A, IZUMO1R, HIGD2A, HIGD2B, ARB2BP, OR5B3, OR5B2, OSTM1, OR4D2, OR4D5, OR4D6, FUT2, TMEM94, RPRML, GPR62, GPR63, GPR61,
TMEM37, TMEM31, TMEM33, OTOP1, OTOP3, OTOP2, OR14J1, SCD5, ANO10, LY9, MUCL3, SVOPL, TMEM169, TPTE2, SYNGR4, UBAC2, SLC35E2B, CYP4X1, ODR4, RHBDD2, RHBDD3, B4GALNT4, B4GALNT3, NRP1, OR1J4,
STRA6, SIGLEC16, SIGLEC14, SIGLEC15, SIGLEC10, SIGLEC11, OR2M2, HS6ST2, HS6ST3, GDPD2, GDPD3, GDPD4, GDPD5, FCRL1, FCRL3, FCRL4, PDCD1LG2, CHST10, GFRAL, LRRC4, LRRC3, PLD6, PLD3, TNFRSF12A, SCNN1D
